Organism: Nakaseomyces glabratus CBS 138
Source: Candida Genome Database phenotype annotations

Genes whose perturbation gives this phenotype (1):
- HOG1 (mitogen-activated protein kinase HOG1): null, haploid, classical genetics PMID:30112857

Phenotype: resistance to chemicals: decreased ((S)-lactic acid)
Parent terms: is a resistance to chemicals: decreased
